Organism: Rattus norvegicus
Source: Rat Genome Database disease ontology annotations
Evidence codes: ISO sequence orthology; ISS sequence or structural similarity

Genes annotated directly (1):
- Cryab (crystallin, alpha B): ISO from OMIM; ISO from ClinVar PMID:23590293; ISS from MouseDO

Disease: cataract 16 multiple types
A cataract that has material basis in heterozygous or homozygous mutation in the CRYAB gene on chromosome 11q.
Identifier: DOID:0110250
Synonyms: CATARACT, CONGENITAL LAMELLAR; CTRCT16
Parent terms: is a autosomal dominant disease; is a autosomal recessive disease; is a cataract
